Organism: Caenorhabditis elegans
Source: Alliance of Genome Resources disease annotations
Evidence codes: IEA electronic annotation

Associated genes (1):
- mks-5 (Protein fantom): implicated via orthology, IEA based on RPGRIP1L (Hsa), Rpgrip1l (Mmu)

Disease: Joubert syndrome 7
A Joubert syndrome that has material basis in mutation in the RPGRIP1L gene on chromosome 16q12.2.
Identifier: DOID:0111002
Synonyms: JBTS7
Parent terms: is a Joubert syndrome; is a intellectual disability; is a ocular motility disease; is a cystic kidney disease; is a Ataxia
